# MTF2-20144788-MESC-MOUSE

Organism: Mus musculus (genes given as human orthologs)
Source: Harmonizome dataset ChEA Transcription Factor Binding Site Profiles
Set type: transcription factor binding site profile
Association: gene-transcription factor binding site profile associations from low-throughput or high-throughput transcription factor functional studies
Measurement: association by data aggregation

Genes (2903):
AAAS AARD AATF ABCB4 ABCB8 ABCC3 ABCC8 ABCG4 ABHD10 ABHD15 ABHD3 ABHD5 ABHD8 ABLIM3 ABTB2 ABTB3 ACAD11 ACAN ACE ACHE ACKR5 ACOT1 ACOT6 ACP7 ACR
ACSS1 ACTR5 ACTRT3 ACVR1 ACVR1C ACVRL1 ADAD1 ADAM11 ADAM12 ADAM22 ADAM33 ADAMTS1 ADAMTS15 ADAMTS17 ADAMTS18 ADAMTS19 ADAMTS2 ADAMTS20 ADAMTS3 ADAMTS5 ADAMTS7 ADAMTS8 ADAMTSL5 ADAP1 ADAP2
ADCY1 ADCY2 ADCY3 ADCY5 ADCY6 ADCY7 ADCY8 ADCY9 ADCYAP1R1 ADD3 ADGRA2 ADGRB1 ADGRB2 ADGRB3 ADGRG1 ADGRG5 ADGRG6 ADGRL3 ADGRV1 ADHFE1 ADM ADORA1 ADORA2A ADRA1A ADRA1B
ADRA1D ADRA2A ADRA2B ADRA2C ADRB1 AEBP1 AFAP1L1 AFAP1L2 AFF1 AFF2 AGAP2 AGO4 AGPAT3 AHCY AHNAK AIF1L AJAP1 AJM1 AK5 AKAP13 AKT1 AKT1S1 ALCAM ALDH1A2 ALDH1A3
ALDH5A1 ALG3 ALK ALOXE3 ALX1 ALX3 ALX4 AMER2 AMFR AMIGO1 AMIGO2 AMN AMPD3 ANK1 ANKH ANKRD10 ANKRD13B ANKRD13D ANKRD27 ANKRD33B ANKRD34A ANKRD34B ANKRD44 ANKRD53 ANKRD63
ANKS6 ANO10 ANO5 ANPEP ANTXR1 ANTXR2 AP1G2 AP5B1 APBA1 APBA2 APBA3 APBB1IP APBB2 APCDD1 APLN APLP2 APOLD1 APP AQP3 AQP5 AQP6 AR AREG ARFGEF1 ARFGEF3
ARG2 ARHGAP10 ARHGAP20 ARHGAP24 ARHGAP26 ARHGAP29 ARHGAP31 ARHGAP6 ARHGAP9 ARHGDIG ARHGEF10L ARHGEF15 ARHGEF17 ARHGEF26 ARHGEF28 ARHGEF7 ARID3A ARID3C ARL4C ARMC12 ARNT2 ARRB1 ARSB ARSI ARX
ASAP1 ASAP2 ASCL1 ASCL2 ASIC1 ASIC2 ASIC4 ASPDH ASPNAT ASS1 ASTL ASTN1 ASTN2 ATAD2B ATF3 ATOH1 ATOH7 ATOH8 ATP10A ATP11A ATP12A ATP1A3 ATP1B2 ATP2A3 ATP2B1
ATP2B2 ATP2B3 ATP6V1C2 ATP8B1 ATXN1 AVEN AVP AVPR1A AXIN2 B2M B3GALNT1 B3GALT5 B3GAT2 B3GNT5 B3GNT9 B4GALNT1 B4GALNT2 B4GALNT4 B4GALT4 BACE2 BACH2 BAD BAHCC1 BAHD1 BAIAP2
BAIAP2L1 BARHL1 BARHL2 BARX1 BARX2 BATF3 BAZ1A BBC3 BBX BCAN BCL11A BCL11B BCL2 BCL2L11 BCL6 BCOR BCORL1 BCR BDNF BDP1 BEND6 BEND7 BFSP1 BHLHA9 BHLHE22
BHLHE23 BHLHE40 BHLHE41 BHMT2 BICC1 BIK BIN1 BLOC1S1 BLTP3A BLVRB BMAL1 BMAL2 BMI1 BMP1 BMP2 BMP3 BMP4 BMP6 BMP7 BMP8B BMPER BMPR2 BNC1 BNC2 BOC
BOLL BORCS5 BPIFB6 BRINP1 BRINP2 BRINP3 BRSK2 BSN BSX BTAF1 BTN1A1 BUB3 C11orf87 C12orf56 C15orf62 C18ORF21 C19orf53 C1orf115 C1orf21 C1QL1 C1QL2 C1QL3 C1QL4 C1QTNF4 C21orf91
C2CD2 C2CD2L C3orf70 C5orf47 C6orf118 C9orf50 CA4 CA7 CA8 CABLES1 CABP1 CABP7 CACHD1 CACNA1A CACNA1D CACNA1E CACNA1G CACNA1H CACNA1I CACNA1S CACNA2D1 CACNA2D2 CACNA2D3 CACNB2 CACNB4
CACNG2 CACNG4 CADM1 CADM2 CADM3 CADPS CADPS2 CALCR CALN1 CAMK1D CAMK2B CAMK2D CAMK2N1 CAMK2N2 CAMK4 CAMKK1 CAP2 CAPN2 CARD10 CASKIN1 CASP7 CASP8 CASR CASZ1 CATSPERZ
CAV1 CAV2 CAVIN1 CAVIN3 CBFA2T3 CBLN1 CBLN2 CBLN4 CBR3 CBX4 CBX8 CCBE1 CCDC158 CCDC177 CCDC3 CCDC69 CCDC85A CCDC92 CCIN CCK CCKBR CCN1 CCND2 CCNO CCR10
CCR9 CD109 CD14 CD24 CD248 CD302 CD34 CD70 CD83 CDC14A CDC14B CDC42EP1 CDC42EP3 CDC42SE2 CDC50B CDH11 CDH13 CDH16 CDH2 CDH20 CDH22 CDH3 CDH4 CDH6 CDH7
CDH8 CDK10 CDK14 CDK5R2 CDK6 CDK8 CDKN1C CDKN2A CDKN2C CDPF1 CDX1 CDX2 CEBPA CEBPB CEBPD CELF4 CELF6 CELSR1 CELSR2 CEMIP CERK CFAP65 CFTR CGAS CGNL1
CGRRF1 CH25H CHAT CHD3 CHD5 CHD7 CHMP2A CHPT1 CHRD CHRDL2 CHRM1 CHRM3 CHRNA1 CHRNA3 CHRNA4 CHRNA5 CHRNB1 CHRND CHST11 CHST15 CHST2 CHST3 CHST7 CHST8 CHSY1
CHSY3 CIBAR1 CIDEA CIDEB CILP2 CITED1 CITED4 CIZ1 CLCF1 CLDN10 CLDN23 CLDN3 CLDN5 CLEC2L CLGN CLIC6 CLIP1 CLIP4 CLMP CLRN3 CLSTN1 CLSTN2 CLVS2 CMTM4 CMTM8
CNIH3 CNKSR2 CNNM1 CNNM3 CNNM4 CNOT6L CNPPD1 CNR1 CNRIP1 CNTLN CNTN4 CNTNAP1 CNTROB COASY COBLL1 COCH COL12A1 COL13A1 COL14A1 COL15A1 COL19A1 COL23A1 COL24A1 COL25A1 COL26A1
COL27A1 COL2A1 COL4A1 COL4A2 COL4A3 COL4A4 COL5A1 COL8A2 COL9A3 COLEC12 COLGALT1 COLGALT2 COMMD3 COMP COPS3 CORIN CORO2B CORO6 COX19 CPD CPE CPEB1 CPEB2 CPM CPNE2
CPNE5 CPNE7 CPNE8 CRABP1 CREG1 CREG2 CRHBP CRHR1 CRIM1 CRLF1 CRMP1 CRTAC1 CRTC3 CRYBA2 CRYBG1 CSF1 CSGALNACT1 CSMD1 CSMD3 CSNK1E CSNK2A1 CSRNP2 CTDSPL CTIF CTNND2
CTTNBP2 CUEDC1 CUL9 CUX1 CWH43 CXCL1 CXCL12 CXCL14 CXCL16 CXCL5 CXCR4 CXXC4 CYB5R4 CYBRD1 CYFIP2 CYGB CYP1B1 CYP24A1 CYP26A1 CYP26B1 CYP26C1 CYP46A1 CYP4B1 CYS1 DAAM2
DAB1 DAB2 DACH1 DACT1 DAGLA DAPK1 DBNDD2 DBX1 DCAF12L1 DCAF12L2 DCBLD1 DCDC2 DCLK1 DCLK3 DCTN3 DDA1 DDAH1 DDIT4L DDN DEF8 DEGS2 DENND11 DENND2D DENND5B DES
DGAT1 DGAT2 DGKG DGKH DGKI DGKK DGKZ DHH DHRS3 DIO3 DIPK1C DIRAS2 DKK1 DKK2 DLEU7 DLGAP2 DLGAP3 DLK1 DLK2 DLL1 DLL4 DLX1 DLX2 DLX3 DLX4
DLX5 DLX6 DMBX1 DMGDH DMRT1 DMRT2 DMRT3 DMRTA1 DMRTA2 DNAAF2 DNAAF9 DNAH11 DNAJA4 DNAJB3P DNAJC22 DNER DNM1 DNMT3A DOC2B DOCK10 DOCK3 DOCK8 DOK1 DOK6 DOK7
DONSON DOP1B DPAGT1 DPF3 DPH1 DPP10 DPP4 DPP6 DPYSL4 DRAM1 DRAXIN DRC2 DRD1 DRD4 DRD5 DRGX DSCAM DSCAML1 DSP DTX1 DTX4 DUOX2 DUOXA2 DUSP15 DUSP2
DUSP26 DUSP4 DUSP5 DUSP7 DUSP8 DUSP9 DYNC1I1 DYRK2 DYSF DZIP1L E2F6 EBF1 EBF2 EBF3 EBF4 ECE2 ECEL1 ECPAS EDARADD EDEM1 EDIL3 EDN3 EDNRA EDNRB EEF1D
EFHD1 EFNA1 EFNA3 EFNA5 EFNB1 EFNB2 EFR3B EGFLAM EGFR EGLN1 EGR1 EGR2 EGR3 EGR4 EID1 EID2 EIF4E3 EIF5 EIF5A2 ELAC1 ELAPOR2 ELFN1 ELFN2 ELMOD1 ELOVL4
ELOVL7 EMID1 EMILIN2 EMILIN3 EML1 EML3 EML6 EMP2 EMX1 EMX2 EN1 EN2 ENDOD1 ENOX1 ENPP1 ENTREP1 ENTREP2 EOMES EPAS1 EPB41L1 EPB41L3 EPB41L4B EPHA3 EPHA4 EPHA5
EPHA6 EPHA7 EPHA8 EPHB1 EPHB2 EPHX3 EPHX4 EPS15 ERBB2 ERBB4 ERBIN EREG ERICH1 ESAM ESPN ESRP2 ESRRA ESS2 ESX1 ESYT2 ESYT3 ETNK2 ETV3 ETV4 EVA1C
EVX1 EVX2 EXOC3L4 EXTL1 EYA1 EYA4 FA2H FAAH FADS3 FAF1 FAM110C FAM110D FAM131A FAM131B FAM163A FAM163B FAM171A1 FAM171B FAM181B FAM184A FAM217B FAM234B FAM241A FAM43B FAM53B
FAM78A FAM78B FAR2 FARP1 FAT4 FAXC FBLN5 FBLN7 FBN1 FBN2 FBP1 FBXL15 FBXL7 FBXL8 FBXO16 FBXO32 FBXO39 FBXO41 FBXO44 FBXW4 FERMT1 FEV FEZ1 FEZF2 FFAR4
FGD5 FGF11 FGF12 FGF13 FGF14 FGF16 FGF18 FGF2 FGF20 FGF3 FGF5 FGF8 FGF9 FGFBP3 FGFR2 FGFR3 FGFR4 FHDC1 FHL2 FHOD1 FHOD3 FIBCD1 FICD FIGN FITM2
FJX1 FKBP1A FLI1 FLNC FLRT2 FLT1 FLT3 FLT4 FMNL1 FNDC3B FNDC4 FNDC5 FOSL1 FOSL2 FOXA1 FOXA2 FOXB1 FOXB2 FOXC1 FOXC2 FOXD1 FOXD2 FOXD3 FOXD4 FOXE1
FOXE3 FOXF1 FOXF2 FOXG1 FOXI2 FOXJ2 FOXL1 FOXL2 FOXO1 FOXO3 FOXO6 FOXP2 FOXQ1 FOXS1 FRAS1 FRAT1 FREM2 FRMD3 FRMD6 FRMPD1 FRYL FRZB FSCN1 FSD1L FSD2
FST FSTL4 FTCD FURIN FUT4 FXYD1 FXYD5 FXYD7 FZD1 FZD10 FZD2 FZD3 FZD4 FZD6 FZD8 FZD9 GAB1 GAB2 GABBR2 GABRA1 GABRA2 GABRA4 GABRA5 GABRB1 GABRD
GABRG3 GAD1 GAD2 GADD45G GALNT10 GALNT12 GALNT13 GALNT14 GALNT16 GALNT17 GALNT18 GALNT3 GALNT6 GALNT7 GALNTL6 GALR1 GALR2 GAS1 GAS2L1 GAS2L2 GAS6 GATA2 GATA3 GATA4 GATA5
GATA6 GATM GBF1 GBX1 GBX2 GCAT GCGR GCH1 GCHFR GCKR GDA GDF10 GDF6 GDF7 GDNF GDPD1 GDPD5 GEMIN7 GFI1 GFOD1 GFRA1 GFRA2 GFRA3 GFRA4 GHR
GHSR GIPC2 GIPC3 GIT1 GJA3 GJB2 GJB6 GJD2 GJD3 GKAP1 GLCCI1 GLDN GLI3 GLIS1 GLIS3 GLRA1 GLRB GMFB GNA14 GNAI1 GNAL GNAQ GNAS GNAT1 GNG10
GNG11 GNG12 GNG4 GNG8 GOLGA4 GOLGA8A GOLIM4 GP1BB GP5 GPAT3 GPC1 GPC5 GPC6 GPLD1 GPM6B GPR101 GPR108 GPR12 GPR135 GPR142 GPR146 GPR149 GPR150 GPR156 GPR158
GPR176 GPR179 GPR26 GPR27 GPR37 GPR45 GPR50 GPR6 GPR63 GPR83 GPR84 GPR88 GPRC5B GPRC5C GPRIN1 GRAMD1B GRB10 GRB14 GREB1 GREM1 GREM2 GRIA2 GRIA4 GRID1 GRID2
GRIK1 GRIK2 GRIK3 GRIN2A GRIN2B GRIN2C GRIN3A GRIP1 GRM1 GRM3 GRM4 GRM7 GRM8 GRP GRWD1 GSC GSE1 GSG1L GSN GSX1 GSX2 GUCA1A GUCY1B1 GUCY2EP GXYLT2
GYG1 GYPC H1-0 HABP4 HAND1 HAND2 HAPLN4 HAS3 HBEGF HCN1 HCN2 HCN4 HCRTR2 HDAC7 HDGFL3 HECTD2 HECW2 HEG1 HELT HENMT1 HES2 HES5 HES6 HES7 HEY2
HEYL HGSNAT HHAT HHEX HHIP HHIPL1 HIC1 HIP1R HIPK2 HIPK3 HIVEP1 HIVEP2 HIVEP3 HLA-A HLA-DQB1 HLF HLX HMCN2 HMGA2 HMGB3 HMGN3 HMX1 HMX2 HMX3 HNF1B
HOATZ HOMER2 HOXA1 HOXA10 HOXA11 HOXA13 HOXA2 HOXA3 HOXA4 HOXA5 HOXA6 HOXA7 HOXA9 HOXB1 HOXB13 HOXB2 HOXB3 HOXB4 HOXB5 HOXB6 HOXB7 HOXB8 HOXB9 HOXC10 HOXC11
HOXC12 HOXC13 HOXC4 HOXC5 HOXC6 HOXC8 HOXC9 HOXD1 HOXD10 HOXD11 HOXD12 HOXD13 HOXD3 HOXD4 HOXD8 HOXD9 HPCAL1 HPN HPS4 HPSE HR HRH1 HRH2 HRH3 HRK
HS1BP3 HS2ST1 HS3ST1 HS3ST2 HS3ST3A1 HS3ST3B1 HS3ST5 HS3ST6 HS6ST2 HS6ST3 HSD17B1 HSF4 HSF5 HSPA1B HSPA2 HSPA4L HTR1A HTR1B HTR1D HTR1F HTR2C HTR4 HTR5BP HTR6 HTR7
HTRA1 HTRA3 HTRA4 HUNK ICA1 ICA1L ICAM5 ID2 ID3 ID4 IER5 IFFO2 IFIH1 IFT172 IGDCC3 IGDCC4 IGF1R IGF2 IGF2BP2 IGF2R IGFBP3 IGFBP4 IGFBP5 IGFBP6 IGFBP7
IGFBPL1 IGSF21 IHH IKZF1 IKZF3 IL10RB IL13 IL15RA IL17RA IL1RAPL2 IL20RA IL36R IL6R IL7 ILF2 IMP3 IMPDH1 INA INHA INHBA INHBB INKA1 INKA2 INSL3 INSM1
INSM2 INSRR INSYN1 INTS15 INTU IQCF3 IQSEC2 IRAK3 IRF2 IRF4 IRF5 IRF8 IRS1 IRS4 IRX1 IRX2 IRX3 IRX4 IRX5 IRX6 ISG15 ISL1 ISL2 ISLR2 ISM1
ISOC1 ITGA1 ITGA11 ITGA3 ITGA7 ITGA9 ITGB3 ITGB4 ITGB8 ITPKA ITPKB ITPR2 ITPRIPL2 JAG1 JAK2 JAM3 JAZF1 JCAD JDP2 JHY JOSD2 JPH1 JPH3 JPH4 JUN
JUND KANK4 KAZALD1 KBTBD12 KBTBD13 KBTBD2 KCNA1 KCNA2 KCNA3 KCNA6 KCNA7 KCNAB3 KCNB1 KCNC1 KCNC2 KCNC4 KCND2 KCND3 KCNE5 KCNF1 KCNG3 KCNG4 KCNH1 KCNH3 KCNH5
KCNIP1 KCNJ11 KCNJ12 KCNJ14 KCNJ3 KCNJ4 KCNJ6 KCNJ8 KCNK1 KCNK12 KCNK13 KCNK15 KCNK2 KCNK3 KCNK4 KCNK6 KCNK9 KCNMA1 KCNMB4 KCNN1 KCNN2 KCNQ2 KCNQ3 KCNQ4 KCNQ5
KCNS1 KCNS2 KCNS3 KCNT1 KCNV1 KCTD1 KCTD12 KCTD15 KCTD21 KCTD8 KDELR3 KDR KEAP1 KGD4 KHDC3L KHDRBS2 KIAA1549L KIAA1755 KIF12 KIF1A KIF26A KIF26B KIF3A KIF7 KIR3DL2
KIRREL3 KISS1 KIT KITLG KL KLF4 KLHDC1 KLHDC2 KLHDC8A KLHL1 KLHL14 KLHL15 KLHL23 KLHL30 KLHL40 KLRG2 KNDC1 KREMEN2 KRT1 KRT18 KRT8 KRT83 KY L3MBTL3 L3MBTL4
LAD1 LAMC2 LAMC3 LAMP5 LANCL3 LARP1B LARP6 LATS2 LBH LBX1 LBX2 LDLRAD4 LEF1 LEMD1 LEPR LFNG LGALS12 LGALS3 LGI2 LGI3 LGI4 LGR5 LGR6 LHFPL2 LHFPL3
LHFPL4 LHFPL6 LHPP LHX1 LHX2 LHX4 LHX5 LHX6 LHX8 LHX9 LIMCH1 LIN7A LIPG LMF1 LMO1 LMO2 LMTK1 LMX1A LMX1B LOC101928991 LOC646862 LONRF3 LORICRIN LOX LOXL1
LOXL3 LPAR1 LPAR3 LPGAT1 LPL LRAT LRATD1 LRFN2 LRFN5 LRG1 LRIG1 LRP1B LRP2 LRP3 LRP8 LRRC10 LRRC10B LRRC26 LRRC32 LRRC3B LRRC4 LRRC7 LRRC75B LRRC8C LRRFIP1
LRRK1 LRRK2 LRRN1 LRRN2 LRRN4 LRRTM1 LRRTM3 LSAMP LST1 LTB LTB4R LTB4R2 LTBP2 LTBP3 LTBR LTK LUZP2 LY6H LYL1 LYN LYPD1 LYPD6B LYSMD2 LYZL4 LYZL6
MAB21L1 MAB21L2 MACF1 MACIR MACROH2A1 MACROH2A2 MAD2L2 MAEL MAF MAFA MAFB MAL MAL2 MALT1 MAMDC4 MAMLD1 MAN1A1 MAN1C1 MAN2A1 MANEAL MANSC1 MAP3K20 MAP3K21 MAP3K5 MAP3K8
MAP6 MAP6D1 MAPK12 MAPK14 MAPK15 MAPK8IP1 MAPKAPK2 MAPT MARCHF11 MARCHF3 MARCKS MARK1 MARVELD3 MATK MATN4 MB21D2 MBNL1 MBOAT1 MBP MC4R MCAM MCC MCHR1 MCIDAS MCOLN1
MCTP1 MCUB MDFIC MDGA1 MDGA2 ME1 MECOM MECR MEDAG MEGF11 MEIOC MEIS1 MEIS2 MEOX2 MESP1 MESP2 METRNL METTL24 MFAP3L MFHAS1 MFSD2A MFSD6 MGAT4B MGLL MIA2
MICALL1 MINAR1 MINDY2 MIXL1 MKX MLF1 MLLT10 MLLT3 MLST8 MLX MLXIPL MMP14 MMP15 MMP17 MMP24 MMS19 MN1 MNX1 MOCOS MORC4 MOXD1 MPDZ MPG MPP3 MPPED1
MRAS MRC2 MRI1 MRPL34 MRPS23 MRS2 MSC MSI1 MSRB3 MSX1 MSX2 MTARC1 MTHFSD MTMR10 MTO1 MTUS1 MTUS2 MTX1 MUC1 MUC5B MVB12B MXI1 MYB MYCBP2 MYL3
MYNN MYO16 MYO5B MYOD1 MYORG MYPOP MYRIP MZB1 N4BP2L1 N4BP2L2 NAB1 NAB2 NACC2 NAE1 NAGS NALF1 NALF2 NANOS3 NAP1L5 NAV1 NAV2 NBEA NBL1 NCALD NCAM1
NCAM2 NCAN NCKAP5 NCMAP NCS1 NDN NDNF NDRG1 NDUFA13 NDUFAF3 NEBL NECAB1 NECTIN1 NEFH NEFL NEFM NEGR1 NELL1 NELL2 NEMP1 NES NETO1 NETO2 NEURL1B NEUROD1
NEUROD2 NEUROG1 NEUROG2 NEUROG3 NEXN NFATC1 NFATC2 NFE2L3 NFIA NFIB NFIL3 NFIX NFKB1 NFKBIE NGB NGEF NGF NGFR NHERF1 NHERF4 NHLH2 NHLRC4 NHS NIN NINJ1
NIPAL2 NKAIN2 NKAIN3 NKD1 NKD2 NKX1-2 NKX2-1 NKX2-2 NKX2-3 NKX2-4 NKX2-5 NKX2-6 NKX2-8 NKX3-1 NKX3-2 NKX6-1 NKX6-2 NLGN1 NLRP6 NOD1 NOG NOL3 NOL4 NOS1AP NOTCH2
NOTUM NPAS1 NPAS2 NPAS3 NPB NPDC1 NPHS2 NPNT NPPC NPR1 NPR2 NPR3 NPTX1 NPTX2 NPTXR NPY NPY2R NR2E1 NR2F1 NR2F2 NR3C1 NR3C2 NR4A2 NR4A3 NR5A1
NRAP NRARP NRCAM NRG3 NRGN NRIP1 NRIP3 NRK NRN1 NRP1 NRP2 NRXN2 NSD2 NSG1 NSMAF NSUN7 NT5C1A NT5E NT5M NTF3 NTF4 NTM NTMT1 NTN1 NTN3
NTN4 NTNG1 NTNG2 NTRK1 NTRK2 NTRK3 NTSR1 NTSR2 NUAK1 NUDT4 NXN NXPH1 NXPH4 OAF OBI1 OBSL1 OCLN OLFM1 OLFM2 OLIG1 OLIG2 OLIG3 ONECUT1 ONECUT2 ONECUT3
OPALIN OPCML OPRD1 OSBPL6 OSMR OSR1 OSR2 OTOP1 OTP OTUD7A OTX1 OTX2 OVOL1 OVOL2 OXT OXTR P2RX5 P2RY1 P2RY2 P2RY6 P3H2 P4HA2 PACSIN1 PAG1 PAK5
PALM2AKAP2 PALM3 PANK4 PANX1 PANX2 PAPOLB PAPPA PAQR4 PAQR5 PAQR9 PARD3B PARD6G PARM1 PARP12 PARP8 PARVA PAX1 PAX2 PAX3 PAX4 PAX5 PAX6 PAX7 PAX8 PAX9
PBX3 PBX4 PCDH1 PCDH10 PCDH11X PCDH17 PCDH18 PCDH19 PCDH7 PCDH8 PCDHA1 PCDHA10 PCDHA11 PCDHA12 PCDHA2 PCDHA3 PCDHA4 PCDHA5 PCDHA6 PCDHA9 PCDHAC2 PCDHB11 PCDHB14 PCDHB15 PCDHB17P
PCDHB18P PCDHB19P PCDHB3 PCDHB4 PCDHB5 PCDHGA10 PCDHGA11 PCDHGA12 PCDHGA5 PCDHGA8 PCDHGA9 PCDHGB2 PCDHGB3 PCDHGB4 PCDHGB5 PCDHGB6 PCDHGB7 PCDHGC4 PCDHGC5 PCGF1 PCSK2 PCSK9 PDCD2 PDE10A PDE11A
PDE1B PDE3A PDE3B PDE4A PDE4DIP PDE5A PDE6C PDE8A PDGFA PDGFB PDGFRA PDGFRB PDIA2 PDIA5 PDLIM2 PDLIM4 PDS5B PDX1 PDXK PDZRN3 PEAR1 PELI2 PENK PER2 PERP
PEX2 PEX6 PFDN4 PFKFB3 PFN3 PGAP4 PGBD5 PGBDF PGCKA1 PGK1 PGLS PGM5 PGR PHACTR2 PHF13 PHF19 PHF2 PHF24 PHKG1 PHLDA1 PHLDA2 PHLDB1 PHLDB2 PHLDB3 PHLPP2
PHOX2A PHOX2B PHPT1 PIANP PID1 PIGQ PIGT PIGZ PIK3AP1 PIK3CD PIM1 PIP4K2A PIP5K1B PITPNM1 PITPNM3 PITX1 PITX2 PITX3 PIWIL4 PKDCC PKDREJ PKIB PKNOX2 PKP1 PLAAT1
PLAAT5 PLAGL1 PLBD1 PLCB1 PLCL1 PLCL2 PLCXD3 PLD5 PLEC PLEKHA2 PLEKHG3 PLEKHH2 PLEKHH3 PLEKHO1 PLIN4 PLIN5 PLK2 PLK3 PLK5 PLLP PLPP4 PLPP6 PLPPR4 PLPPR5 PLSCR4
PLXNA2 PLXNA4 PLXNC1 PLXND1 PMAIP1 PMEPA1 PMP22 PNMA2 PNMA8B PODN PODXL PODXL2 POGK POLR1B POLR1C POLR3GL PON2 POPDC1 POPDC3 POU2F3 POU3F1 POU3F2 POU3F3 POU3F4 POU4F1
POU4F2 POU4F3 PPARG PPARGC1B PPBP PPFIA2 PPIC PPL PPM1E PPM1H PPM1L PPP1R14C PPP1R16B PPP1R1B PPP1R26 PPP1R3D PPP1R9B PPP2R2B PPP2R2C PPP2R5A PPP2R5D PPP3CA PPP3CC PPP4R4 PRAG1
PRDM12 PRDM13 PRDM14 PRDM16 PRDM6 PRDM8 PRDX5 PREX2 PRICKLE1 PRICKLE2 PRIMA1 PRKAG2 PRKAR2A PRKCA PRKCB PRKCE PRKCH PRKCQ PRKD1 PRKG1 PRKG2 PRLHR PRM1 PRM2 PRM3
PRMT8 PROK2 PROKR2 PROM1 PROSER2 PROX1 PRP4K PRPH PRR15 PRR16 PRR18 PRRT4 PRRX1 PRRX2 PRSS12 PRSS23 PRSS46P PRTG PSMB8 PSMB9 PTBP3 PTCH1 PTCHD1 PTF1A PTGDR
PTGER1 PTGER2 PTGER3 PTGER4 PTGR3 PTH1R PTHLH PTK2 PTPDC1 PTPN14 PTPN5 PTPN9 PTPRA PTPRB PTPRE PTPRJ PTPRM PTPRO PTPRT PTPRU PTPRZ1 PTX3 PVALB PXDC1 PXDN
PXYLP1 PYGO1 QRFPR R3HDM4 R3HDML RAB15 RAB20 RAB27B RAB2A RAB31 RAB3B RAB3IP RAB40B RAB6B RAB8B RAI1 RAI2 RALYL RAMP1 RAMP2 RAP1GAP RAP1GAP2 RAP1GDS1 RAP2B RAPGEF3
RAPGEF4 RARB RASEF RASGEF1C RASGRF1 RASGRF2 RASL10A RASL11A RASL12 RASSF10 RASSF5 RAVER2 RAX RBFOX1 RBM24 RBM28 RBP4 RBPJL RCOR1 RCSD1 RDH10 RDH5 REEP1 RELN REM1
RERG RET RFTN1 RFX4 RFX6 RGL1 RGL3 RGMA RGMB RGS10 RGS11 RGS20 RGS6 RGS7 RGS7BP RGS8 RGS9BP RHBDF1 RHBDL3 RHOB RHOBTB1 RHOBTB3 RHOJ RIMBP3 RIMS1
RIMS2 RIMS4 RIN3 RIPK4 RIPPLY2 RIPPLY3 RMDN3 RND3 RNF103 RNF128 RNF130 RNF144A RNF150 RNF152 RNF180 RNF220 RNF39 RNF6 RNF8 RNPEP ROBO2 ROM1 ROR1 ROR2 RORA
RORB RORC RPL30 RPL7 RPRM RPRML RPS12 RPS6KA4 RRAD RRAGD RREB1 RRS1 RSPO1 RSPO2 RSPO3 RSPO4 RSRC1 RTKN RTL4 RTL5 RTN1 RTN4R RTN4RL1 RTN4RL2 RUFY4
RUNX1 RUNX1T1 RUSC2 RXFP3 RXRA RXRG RYR2 S1PR1 SACK1F SALL3 SAMD14 SAMD4A SAMD5 SAPCD2 SATB1 SATB2 SAV1 SBSPON SCAMP1 SCARA3 SCARF2 SCCPDH SCMH1 SCN1B SCN3B
SCN4A SCN4B SCN5A SCN8A SCNN1A SCNN1B SCRT1 SCUBE1 SCUBE2 SCUBE3 SDC1 SDC3 SDK1 SDK2 SEL1L3 SELENOF SELENON SEMA3C SEMA3D SEMA3F SEMA5A SEMA5B SEMA6A SEMA6B SEMA6D
SEMA7A SEPTIN3 SEPTIN5 SEPTIN8 SERF1A SERINC2 SERINC3 SERPINE2 SERTAD4 SERTM1 SESN1 SEZ6 SEZ6L SFMBT2 SFRP1 SFRP2 SFRP5 SFTPC SGCB SGCZ SGK3 SGPP1 SGPP2 SH3BP5 SH3PXD2B
SH3RF3 SHANK2 SHANK3 SHC2 SHC3 SHC4 SHCBP1L SHE SHH SHISA2 SHISA3 SHISA6 SHISAL2A SHISAL2B SHMT2 SHOX2 SHROOM1 SHROOM3 SHTN1 SIAH2 SIDT1 SIDT2 SIM1 SIM2 SIRPA
SIRT1 SIX1 SIX2 SIX3 SIX5 SIX6 SKIDA1 SKOR1 SKOR2 SLC10A4 SLC12A5 SLC13A3 SLC13A5 SLC16A12 SLC16A14 SLC16A2 SLC16A8 SLC16A9 SLC17A7 SLC18A3 SLC18B1 SLC1A1 SLC1A2 SLC1A6 SLC22A17
SLC22A23 SLC22A3 SLC22A4 SLC22A7 SLC23A3 SLC24A2 SLC24A4 SLC25A21 SLC25A29 SLC25A4 SLC25A47 SLC26A4 SLC26A8 SLC27A1 SLC2A13 SLC30A10 SLC30A2 SLC30A3 SLC30A4 SLC32A1 SLC34A2 SLC35D3 SLC35F1 SLC35F2 SLC35F3
SLC35G1 SLC35G2 SLC36A4 SLC38A3 SLC39A8 SLC41A2 SLC43A1 SLC44A5 SLC45A3 SLC47A1 SLC47A2 SLC4A4 SLC5A1 SLC5A8 SLC60A1 SLC67A1 SLC6A1 SLC6A11 SLC6A17 SLC6A2 SLC6A20 SLC6A4 SLC6A5 SLC7A1 SLC7A10
SLC7A14 SLC7A2 SLC7A8 SLC8A3 SLC9A2 SLC9A3 SLC9A5 SLC9A7 SLCO2A1 SLCO3A1 SLCO5A1 SLIT1 SLIT2 SLIT3 SLITRK3 SLITRK4 SLITRK5 SMAD3 SMAD6 SMAD7 SMAD9 SMARCA2 SMARCD3 SMG9 SMO
SMOC2 SMPD3 SMUG1 SNAP91 SNCAIP SNCB SNED1 SNPH SNRNP48 SNTB1 SNTG1 SNX22 SNX24 SNX33 SNX7 SOAT2 SOBP SOCS1 SOCS7 SORCS1 SORCS2 SORCS3 SOST SOWAHA SOWAHB
SOWAHD SOX1 SOX11 SOX13 SOX17 SOX18 SOX21 SOX3 SOX30 SOX4 SOX6 SOX7 SOX8 SOX9 SP5 SP8 SP9 SPATA3 SPATS2L SPEG SPEN SPHK1 SPOCK1 SPOCK2 SPOCK3
SPON1 SPRN SPRY1 SPRY4 SPRYD3 SPSB1 SPSB4 SPTBN2 SPTBN4 SPTSSB SRD5A2 SRF SRP68 SRRD SSBP2 SSTR1 SSTR2 SSTR4 ST3GAL1 ST3GAL5 ST3GAL6 ST6GAL2 ST6GALNAC5 ST8SIA1 ST8SIA2
ST8SIA3 ST8SIA4 ST8SIA5 ST8SIA6 STAC STAC2 STAMBPL1 STARD10 STARD3 STAT5A STAT5B STAU2 STBD1 STC2 STK32C STK39 STOX2 STRIP2 STRN STX17 STXBP5 STXBP6 SUSD3 SUSD4 SUSD5
SUSD6 SV2B SVEP1 SYCP2 SYN2 SYNC SYNDIG1 SYNDIG1L SYNE2 SYNM SYNPO SYPL2 SYT10 SYT12 SYT16 SYT2 SYT6 SYT7 TAC1 TACR1 TACR3 TACSTD2 TADA1 TAL1 TAP1
TBC1D1 TBC1D24 TBC1D4 TBC1D9 TBKBP1 TBR1 TBX1 TBX15 TBX18 TBX2 TBX20 TBX21 TBX3 TBX4 TBX5 TBXT TCEA2 TCERG1L TCF12 TCF21 TCFL5 TDRD1 TDRD6 TDRKH TEAD4
TEC TENM4 TENT4A TESC TEX22 TFAP2A TFAP2B TFAP2C TFAP2D TFAP2E TFRC TGFB1 TGFB2 TGFBI TGFBR1 TGFBR2 TGFBR3 TGIF2 THAP3 THBD THBS4 THPO THRB THSD7B TIAM2
TIFA TIGD5 TIMM22 TIMP2 TIPARP TIPE3 TJP1 TLCD3A TLCD4 TLE1 TLE2 TLL1 TLL2 TLX1 TLX2 TLX3 TM6SF1 TMBIM4 TMC7 TMCC2 TMCC3 TMCO6 TMEFF2 TMEM102 TMEM108
TMEM114 TMEM117 TMEM121B TMEM132D TMEM132E TMEM151A TMEM158 TMEM163 TMEM171 TMEM178A TMEM181 TMEM192 TMEM200A TMEM215 TMEM229A TMEM229B TMEM266 TMEM54 TMEM59L TMOD1 TMOD2 TMPRSS2 TMTC1 TNFAIP2 TNFAIP8
TNFRSF11A TNFRSF13C TNFRSF19 TNFRSF21 TNFSF13B TNP2 TNRC18 TNS4 TNXB TOB1 TOR3A TOX TOX3 TP53I13 TP73 TPBG TPM1 TPM2 TPP1 TPPP TPRG1L TRABD TRABD2B TRADD TRAF5
TRAM1L1 TRARG1 TRHDE TRIB1 TRIB2 TRIL TRIM36 TRIM44 TRIM47 TRIM58 TRIM62 TRIM65 TRIM9 TRIO TRMT112 TRNP1 TRPC3 TRPC5 TRPC6 TRPM6 TSC22D2 TSC22D3 TSHR TSHZ1 TSHZ2
TSHZ3 TSLIG2 TSPAN12 TSPAN18 TSPAN31 TST TTC34 TTC38 TTC39A TTC39C TTC7A TTLL9 TUB TUBA8 TUBB3 TUSC1 TWIST1 TWIST2 TXNDC11 UAP1L1 UBA5 UBASH3B UBE2E1 UBE2J1 UBE2L3
UBE2M UBE2Q2 UBE2W UBTD1 UBXN2A UCN UFSP1 UGGT2 UGT1A1 UHRF2 ULK2 UNC13B UNC5A UNC5B UNC5C UNC5D UNC93B1 UNCX UPF1 USB1 USP25 USP3 USP43 UST UTS2R
VAMP5 VASH1 VASH2 VAT1L VAV1 VAV3 VAX1 VAX2 VCAN VCPKMT VDR VEGFA VEGFC VGF VGLL2 VIM VIPR1 VIPR2 VLDLR VOPP1 VPS13A VPS13C VPS25 VSIG2 VSTM2A
VSTM2B VSTM2L VSTM4 VSX1 VSX2 VTN VWA2 VWC2 WAC WDR54 WDR86 WEE2 WHAMM WHRN WIPF1 WIZ WLS WNK2 WNT1 WNT10A WNT10B WNT11 WNT16 WNT2 WNT2B
WNT3 WNT3A WNT4 WNT5A WNT5B WNT6 WNT7A WNT7B WNT9A WNT9B WRAP73 WSCD1 WSCD2 WT1 XKR4 XRCC3 YAF2 YBX2 YIF1A YIF1B ZAR1 ZBTB16 ZBTB7B ZBTB7C ZC3HAV1
ZC3HAV1L ZDHHC14 ZDHHC2 ZDHHC22 ZDHHC23 ZEB1 ZFHX3 ZFHX4 ZFP36L1 ZFPM1 ZFPM2 ZFYVE21 ZFYVE28 ZHX2 ZIC1 ZIC2 ZIC4 ZIC5 ZMIZ1 ZMYND11 ZMYND15 ZNF23 ZNF25 ZNF281 ZNF296
ZNF318 ZNF354B ZNF362 ZNF367 ZNF385B ZNF423 ZNF467 ZNF483 ZNF503 ZNF521 ZNF536 ZNF541 ZNF579 ZNF593 ZNF623 ZNF641 ZNF664 ZNF697 ZNF703 ZNF704 ZNF711 ZNF800 ZNF804A ZNF827 ZNRD2
ZNRF4 ZPBP2 ZSWIM5

Study: PMID:20144788
